# Eccrine acrospiroma

Organism: Homo sapiens
Source: Enrichr library Rare Diseases AutoRIF ARCHS4 Predictions
Set type: genes associated with a disease
Resource: https://amp.pharm.mssm.edu/geneshot/

Genes (200):
MGAT4B, ISY1-RAB43, TAOK2, SEPTIN9, APH1A, KDM2A, FURIN, SLC38A10, INPPL1, CCAR2, ABCC1, KDM5C, LRP10, TPCN1, TMEM63B, MOGS, BAG6, FAM168B, PBX2, TBC1D9B, ANAPC2, PACSIN2, SUPT6H, RAB5B, DNM2,
LDB1, GNAI2, INF2, MLEC, RXRA, STRN4, DCAF15, REXO1, SRCAP, TMBIM1, GATAD2A, SBNO2, CLUH, RAB5C, EML3, CLCN7, DLST, AGPAT3, HNRNPUL2-BSCL2, SP1, GRINA, BLTP2, ANKRD52, SKI, KLF13,
LAMP1, CDC42BPB, CTDSP1, POLR2A, IFFO2, MYO1C, EHBP1L1, SRRM2, OGDH, ZDHHC5, SART1, MARK2, PNPLA6, RAPGEF1, WDTC1, GCN1, ACIN1, NDST1, AP3D1, FLII, NACC1, SF1, ANXA11, WDR81, CHMP4B,
RRBP1, CENPB, PPP1R9B, PTPN23, HNRNPL, PRPF8, TRAF7, FOSL2, SCAF1, SZRD1, GLYR1, PPP6R1, SMG5, GNB2, SDF4, MGAT1, TBC1D2B, FAM120A, GRAMD4, FBRS, MINK1, WDR1, FAM53B, PPP1R12C, LENG8,
PLEKHM2, CHD3, PIEZO1, SELENON, ZNF865, UPF1, UBTF, AKT1, CAPN1, SH3BP1, CTDSP2, HTT, XAB2, U2AF2, NEURL4, SNX33, SENP3, SNRNP70, TRAPPC10, RAB35, HNRNPUL2, SLC4A2, GPR107, SUN2, PTBP1,
SLC39A7, TMEM127, TGOLN2, TLN1, ZC3H7B, PRKCSH, SEC16A, SYMPK, KHNYN, CIC, FLNA, CARM1, RUSF1, MYH9, HNRNPUL1, NCOR2, SEC61A1, ARHGEF11, CNOT12, USP19, NUMA1, PACS1, SCRIB, SH3BP5L, CMTR1,
PPARD, OGFR, ARHGEF18, TMEM259, GNB1, MYO9B, SBF1, INTS1, NELFB, DVL3, MPRIP, PRR12, STAT6, ATXN2L, SREBF2, PCNX3, TFE3, MAPKAPK2, GANAB, ERF, MED15, BTBD2, ZSWIM8, EIF4G1, KHSRP,
PRRC2A, NFE2L1, ARHGEF2, CAPNS1, NUCB1, PHRF1, CLPTM1, STK24, PLXNB2, USF2, PLCB3, GAK, LASP1, KLF16, ACTN4, AP1B1, ATXN7L3, FBXL19, RPS6KA4, CSNK1G2, CHPF2, HDLBP, NOP9, GBF1, ESRRA
